Organism: Drosophila melanogaster
Source: Alliance of Genome Resources disease annotations
Evidence codes: IEA electronic annotation

Associated genes (1):
- Arpc5 (Actin-related protein 2/3 complex, subunit 5): implicated via orthology, IEA based on ARPC5 (Hsa)

Disease: immunodeficiency 113
A primary immunodeficiency disease that is characterized by recurrent infections and usually show features of autoimmunity and autoinflammation, such as hemolytic anemia, thrombocytopenia, hepatosplenomegaly, leukocytosis, neutrophilia, and elevated acute phase reactants, and that has material basis in homozygous mutation in the ARPC5 gene on chromosome 1q25.
Identifier: DOID:0051056
Synonyms: IMMUNODEFICIENCY 113 WITH AUTOIMMUNITY AND AUTOINFLAMMATION
Parent terms: is a autosomal recessive disease; is a primary immunodeficiency disease
